Organism: Sus scrofa
Source: Gene Ontology annotations
Aspect: biological process
Evidence codes: IEA electronic annotation; ISS sequence or structural similarity

Genes annotated directly (2):
- MEF2C (myocyte enhancer factor 2C): involved in, ISS
- MESP1 (mesoderm posterior bHLH transcription factor 1): involved in, IEA

Further genes annotated to more specific terms (3):
HAND1, HAND2, TBX5

GO term: cardiac ventricle formation
The developmental process pertaining to the initial formation of a cardiac ventricle from unspecified parts. A cardiac ventricle receives blood from a cardiac atrium and pumps it out of the heart.
Identifier: GO:0003211
Parent terms: is a cardiac chamber formation; part of cardiac ventricle morphogenesis
Child terms with annotated genes: cardiac left ventricle formation (2); cardiac right ventricle formation (2)
